# NKX2-8 (NK2 homeobox 8)

Organism: Homo sapiens
Source: TFLink, small- and large-scale evidence

Targets (36):
- AHNAK (AHNAK nucleoprotein)
- ANXA2 (annexin A2)
- ATG101 (autophagy related 101)
- CALM1 (calmodulin 1)
- CALM2 (calmodulin 2)
- CALM3 (calmodulin 3)
- CCDC77 (coiled-coil domain containing 77)
- CDCA7L (cell division cycle associated 7 like)
- COL4A3 (collagen type IV alpha 3 chain)
- COL4A4 (collagen type IV alpha 4 chain)
- CPSF2 (cleavage and polyadenylation specific factor 2)
- CPSF3 (cleavage and polyadenylation specific factor 3)
- DGAT2 (diacylglycerol O-acyltransferase 2)
- DNAJA4 (DnaJ heat shock protein family (Hsp40) member A4)
- EWSR1 (EWS RNA binding protein 1)
- FAM53C (family with sequence similarity 53 member C)
- FBXL12 (F-box and leucine rich repeat protein 12)
- FBXO33 (F-box protein 33)
- GPRIN2 (G protein regulated inducer of neurite outgrowth 2)
- HNF4A (hepatocyte nuclear factor 4 alpha)
- ITGB1BP1 (integrin subunit beta 1 binding protein 1)
- KDM5A (lysine demethylase 5A)
- MDGA1 (MAM domain containing glycosylphosphatidylinositol anchor 1)
- MYL12B (myosin light chain 12B)
- NDUFB1 (NADH:ubiquinone oxidoreductase subunit B1)
- PPP5D1P (PPP5 tetratricopeptide repeat domain containing 1, pseudogene)
- RBPJL (recombination signal binding protein for immunoglobulin kappa J region like)
- RHBDD3 (rhomboid domain containing 3)
- RNF38 (ring finger protein 38)
- SRI (sorcin)
- SYNC (syncoilin, intermediate filament protein)
- TAFA2 (TAFA chemokine like family member 2)
- TC2N (tandem C2 domains, nuclear)
- USP15 (ubiquitin specific peptidase 15)
- WASF2 (WASP family member 2)
- YWHAZ (tyrosine 3-monooxygenase/tryptophan 5-monooxygenase activation protein zeta)
